Organism: Drosophila melanogaster
Source: Alliance of Genome Resources curated wild-type expression

Genes expressed here (4):
- Octbeta2R (Octopamine beta2 receptor): (adult stage, in situ reporter) PMID:32060912
- Octalpha2R (alpha2-adrenergic-like octopamine receptor): (adult stage, in situ reporter) PMID:32060912
- Oamb (Octopamine receptor in mushroom bodies): (adult stage, in situ reporter) PMID:32060912
- Tdc2 (Tyrosine decarboxylase 2): (adult stage, in situ reporter) PMID:19235225; (adult stage, in situ reporter) PMID:23103875

Structure: octopaminergic ASM neuron
Octopaminergic neuron of the ASM cluster, whose cell body is located in the anterior superior medial protocerebrum. This neuron sends a process to the posterior protocerebrum where it branches out. Three different subtypes can be distinguished based on their arborization patterns in the posterior protocerebrum: OA-ASM1, OA-ASM2 and OA-ASM3 (Busch et al., 2009).
Identifier: FBbt:00110167
Synonyms: anterior superior medial octopaminergic neuron; OA-ASM
Parent terms: is a supraesophageal ganglion neuron; is a adult octopaminergic neuron; is a adult CNS neuron
